Phenotype: hindbrain neural rod
Species: Danio rerio
Database: ZFIN single-gene phenotypes, by affected structure or process
Description: Portion of posterior neural rod that gives rise to the hindbrain neural tube.
Identifier: ZFA:0007036
Parent terms: is a anatomical entity; is a portion of tissue; part of posterior neural rod
Aspect: zebrafish anatomy

Genes whose perturbation gives this phenotype (5):
- gpsm2 (G protein signaling modulator 2): (centrosome mislocalised) lgn<y14/y14> (TL) ZDB-PUB-100211-20; (microtubule disorganized) lgn<y14/y14> (TL) ZDB-PUB-100211-20
- rgma (repulsive guidance molecule BMP co-receptor a): (cell division process quality) AB + MO2-rgma ZDB-PUB-190811-5
- rnf2 (ring finger protein 2): (decreased distribution) rnf2<ihb806/ihb806> (AB) ZDB-PUB-220921-1
- rcor1 (REST corepressor 1): (increased amount) rcor1<sbu54/sbu54> ZDB-PUB-190714-6
- fll: (decreased diameter) fll<m517/m517> (AB) ZDB-PUB-970210-14; (flat) fll<m517/m517> (AB) ZDB-PUB-970210-14; (decreased thickness) fll<m517/m517> (AB) ZDB-PUB-970210-14
